Organism: Homo sapiens
Source: Rat Genome Database disease ontology annotations
Evidence codes: IAGP association of genotype and phenotype; IEP expression pattern; ISO sequence orthology

Genes annotated directly (20):
- PPP1R15A (protein phosphatase 1 regulatory subunit 15A): IEP PMID:26234401
- HMGB1 (high mobility group box 1): treatment, ISO PMID:23591781
- IL27 (interleukin 27): IEP PMID:23890319; IEP PMID:31198792
- CCL2 (C-C motif chemokine ligand 2): IEP PMID:19247846
- XBP1 (X-box binding protein 1): IEP PMID:26234401
- GFER (growth factor, augmenter of liver regeneration): disease progression, IEP PMID:22246190
- CXCL10 (C-X-C motif chemokine ligand 10): susceptibility, IEP PMID:29105936
- EIF2AK3 (eukaryotic translation initiation factor 2 alpha kinase 3): IEP PMID:26234401
- IL32 (interleukin 32): exacerbates, IEP PMID:26241657
- CCL20 (C-C motif chemokine ligand 20): IEP PMID:19247846
- FOXP3 (forkhead box P3): IEP PMID:21489307
- CD163 (CD163 molecule): exacerbates, IEP PMID:23687420
- IL33R (interleukin 33 receptor): disease progression, IEP PMID:28381383
- RIPK3 (receptor interacting serine/threonine kinase 3): exacerbates, IEP PMID:30996211
- TLR4 (toll like receptor 4): treatment, ISO PMID:23591781
- CXCL8 (C-X-C motif chemokine ligand 8): IEP PMID:27974825; IEP PMID:29476704
- MIR146A (microRNA 146a): susceptibility, IAGP PMID:23292505
- IL21 (interleukin 21): ameliorates, IEP PMID:21692955
- ERN1 (endoplasmic reticulum to nucleus signaling 1): IEP PMID:26234401
- TLR3 (toll like receptor 3): susceptibility, IAGP PMID:23076446

Disease: Acute-On-Chronic Liver Failure
Sudden liver failure in the presence of underlying compensated chronic LIVER DISEASE (e.g., LIVER CIRRHOSIS; HEPATITIS; and liver injury and failure) due to a precipitating acute hepatic insult.
Identifier: DOID:9000238
Synonyms: Acute On Chronic Liver Failure (ACLF); Acute-On-Chronic Liver Failures; Acute-On-Chronic Liver Failures (ACLF)
Parent terms: is a Acute Liver Failure
